microRNA set: DPP8
Species: Homo sapiens
Database: miEAA, NPInter mature

microRNAs (38):
- hsa-miR-575
- hsa-miR-877-3p
- hsa-miR-659-3p
- hsa-miR-1825
- hsa-miR-618
- hsa-miR-15b-3p
- hsa-miR-559
- hsa-miR-548i
- hsa-miR-548n
- hsa-miR-568
- hsa-miR-548j-5p
- hsa-miR-183-3p
- hsa-miR-548b-3p
- hsa-miR-3148
- hsa-miR-583
- hsa-miR-548k
- hsa-miR-199b-3p
- hsa-miR-3125
- hsa-miR-548c-3p
- hsa-miR-944
- hsa-miR-1231
- hsa-miR-186-3p
- hsa-miR-3144-3p
- hsa-miR-374a-3p
- hsa-miR-548h-5p
- hsa-miR-3121-3p
- hsa-miR-3137
- hsa-miR-96-3p
- hsa-miR-548a-5p
- hsa-miR-548d-3p
- hsa-miR-579-3p
- hsa-miR-3133
- hsa-miR-548t-5p
- hsa-miR-3163
- hsa-miR-3168
- hsa-miR-513a-3p
- hsa-miR-199a-3p
- hsa-miR-548w
